Organism: Homo sapiens
Source: Enrichr library Rare Diseases GeneRIF Gene Lists
Set type: genes associated with a disease
Resource: https://www.ncbi.nlm.nih.gov/gene/about-generif

Genes (343):
ABCA3 ABCB4 ABCC10 ABCG8 ABHD5 ACE ACE2 ACTA2 ACVRL1 ADAM17 ADAR ADIPOR1 ADIPOR2 ADORA2A AHSG AIRE ALDH18A1 ANGPTL8 ANO6 ANOS1 APC APOA5 APOE ARHGEF12 ARL13B
ATAD3A ATP13A2 ATRX ATXN2 B2M BLM BRCA1 BRCA2 BSCL2 BTBD9 C9orf72 CACNA1A CACNA1B CALCA CALM1 CANT1 CAPN10 CARD11 CASP9 CCN2 CCNO CCR2 CCR5 CCR7 CD209
CD226 CD247 CD36 CDC73 CDK13 CDKN1B CDKN1C CETP CFH CFHR1 CGAS CHD4 CHD7 CHEK1 CHEK2 CHRM3 CIB2 CLPS CLU CNTNAP2 COMT COQ4 CREBBP CTNNB1 CTNND1
CXCL10 CXCL8 CXCR2 CYLD DAOA DAPK1 DCHS1 DCLRE1C DDX3X DEL15Q11.2 DEL15Q13.3 DFNA24 DHCR7 DISC1 DLX5 DNAH11 DNAJC3 DOCK8 DONSON DPP4 DPYD DYRK1A EGFR EGR1 EHMT2
ELK1 ELN ENG ERCC6 ESR1 ESR2 EXOSC2 F2RL3 FABP1 FABP2 FADS1 FADS2 FAS FAT4 FBN1 FBXO7 FEV FGFR2 FGFR3 FHL1 FIP1L1 FKTN FLNC FLT1 FMR1
FOS FOXO1 FOXP3 FXR1 FXR2 FXYD1 FXYD3 FXYD5 GABRA2 GABRB3 GATA1 GATA2 GBA1 GFI1 GGT1 GHR GHRL GHSR GJB6 GNAS GRIN1 GRIN2B GRK5 GRM3 GRM8
GTPBP3 HCN4 HDAC8 HDC HIBCH HIC2 HIF1A HLA-B HLA-DPB1 HLA-DQB1 HLA-DRB1 HOXB1 HPS1 HSD11B1 HSPD1 IDE IFNA1 IGF2 IL10 IL12B IL22 IL6R INHA IRF6 ITLN1
JAK2 JUP KCNH2 KCNQ1 KCNQ2 KCNQ3 KHK KIT KRAS LATS1 LEP LEPR LGALS3BP LHX6 LHX8 LIMK2 LMNB2 LONP1 LOXL1 LTBP2 MAP1LC3B MAP2K5 MC4R MCPH1 MEFV
MEIS1 MEN1 MESP2 MFAP2 MIR125B1 MIR16-1 MIR197 MIR223 MIR379 MKS1 MLH1 MOG MSH2 MSH4 MSH6 MSTN MT-TK MTOR MUTYH MVK NBN NEIL1 NF1 NFATC1 NHEJ1
NLRP3 NPPB NR1H3 NRAS ODAD4 OPA1 PANK2 PAPPA PAX6 PCDHA3 PCNT PDE3A PDE3B PGF PLCXD3 PLK4 PON1 PQBP1 PRDM8 PRF1 PRKCB PRKD1 PRND PRNP PTK2B
PTPRD PYGB RAB27A RABL2A RABL2B RARRES2 RB1 RBFOX3 RCHY1 RELN RET RFX6 RGS4 RHBDF2 RLBP1 RMI1 RNASE1 RNASEH2B RNASEL RORB RUNX3 SAA1 SAG SALL4 SAMHD1
SCARB2 SCD SCGB1A1 SCN10A SCN5A SCYL1 SDHA SERAC1 SERPINA1 SERPINE1 SF3B1 SFTPB SGK1 SHH SHOX SIGLEC1 SLC12A3 SLC26A4 SLC2A1 SLC2A9 SLC6A3 SLCO1A2 SLCO1B1 SLCO1B7 SOX9
SPINK5 SREBF1 STAT3 STUB1 STX11 TBK1 TGDS TGFB1 TGFBR1 TGFBR2 TGM2 TH TLR4 TMPRSS11D TMPRSS11E TMPRSS13 TMPRSS2 TNF TNFRSF1A TNFSF10 TNNT2 TP53 TP63 TREM2 TSC1
TSC2 TSPYL1 TUBB6 TWNK UBB UGT1A1 UNC13D USF1 VCP VHL VWF WASHC1 WFS1 WHRN WRN WT1 YWHAG YWHAQ

Gene list: German syndrome
